Organism: Mus musculus (genes given as human orthologs)
Source: Harmonizome dataset ENCODE Histone Modification Site Profiles
Set type: histone modification site profile
Association: gene-histone modification site profile associations by modification of histone near gene in cell line
Measurement: histone DNA-binding by ChIP-seq

Genes (2165):
A1CF, A4GALT, AAAS, AACS, AADAT, AAGAB, AAK1, AAMDC, AAMP, AAR2, AARD, AARS1, AARS2, AARSD1, AASDH, AASDHPPT, AASS, AATF, ABAT, ABCA1, ABCA2, ABCA3, ABCA5, ABCA7, ABCA8,
ABCB1, ABCB10, ABCB4, ABCB6, ABCB7, ABCB8, ABCB9, ABCC1, ABCC10, ABCC3, ABCC4, ABCC5, ABCC6, ABCC8, ABCC9, ABCD1, ABCD2, ABCD3, ABCD4, ABCE1, ABCF1, ABCF2, ABCF3, ABCG1, ABCG4,
ABCG5, ABCG8, ABHD1, ABHD10, ABHD11, ABHD12, ABHD13, ABHD14A, ABHD14B, ABHD15, ABHD16A, ABHD17A, ABHD17B, ABHD17C, ABHD18, ABHD2, ABHD3, ABHD4, ABHD5, ABHD6, ABHD8, ABI1, ABI2, ABI3, ABL1,
ABL2, ABLIM2, ABLIM3, ABRACL, ABT1, ABTB1, ABTB2, ABTB3, ACAA1, ACAA2, ACAD10, ACAD11, ACAD8, ACAD9, ACADL, ACADM, ACADS, ACADSB, ACADVL, ACAP1, ACAP2, ACAP3, ACAT1, ACAT2, ACBD3,
ACBD4, ACBD5, ACBD6, ACBD7, ACCS, ACD, ACE, ACER1, ACER2, ACER3, ACHE, ACIN1, ACKR3, ACLY, ACO1, ACO2, ACOT1, ACOT11, ACOT12, ACOT13, ACOT2, ACOT4, ACOT6, ACOT7, ACOT8,
ACOT9, ACOX1, ACOX2, ACOX3, ACP1, ACP2, ACP3, ACP6, ACSF2, ACSF3, ACSL1, ACSL3, ACSL4, ACSL5, ACSL6, ACSM3, ACSM5, ACSS1, ACSS2, ACSS3, ACTA1, ACTA2, ACTB, ACTG1, ACTG2,
ACTL10, ACTL6A, ACTMAP, ACTN1, ACTN2, ACTN3, ACTN4, ACTR10, ACTR1A, ACTR1B, ACTR2, ACTR3, ACTR3B, ACTR5, ACTR6, ACTR8, ACVR1, ACVR1B, ACVR1C, ACVR2A, ACVR2B, ACVRL1, ACY1, ACY3, ACYP1,
ACYP2, ADA, ADAM10, ADAM11, ADAM12, ADAM15, ADAM17, ADAM19, ADAM22, ADAM23, ADAM33, ADAM5, ADAM9, ADAMTS1, ADAMTS10, ADAMTS12, ADAMTS14, ADAMTS15, ADAMTS16, ADAMTS17, ADAMTS19, ADAMTS2, ADAMTS20, ADAMTS3, ADAMTS4,
ADAMTS5, ADAMTS6, ADAMTS7, ADAMTS8, ADAMTSL1, ADAMTSL2, ADAMTSL3, ADAMTSL4, ADAMTSL5, ADAP1, ADAP2, ADAR, ADARB1, ADAT1, ADAT2, ADAT3, ADCK1, ADCK2, ADCK5, ADCY1, ADCY2, ADCY3, ADCY4, ADCY5, ADCY6,
ADCY7, ADCY8, ADCY9, ADCYAP1R1, ADD1, ADD2, ADGRA2, ADGRA3, ADGRB1, ADGRB2, ADGRB3, ADGRD1, ADGRE1, ADGRE5, ADGRF5, ADGRG1, ADGRG2, ADGRG3, ADGRG5, ADGRG6, ADGRG7, ADGRL1, ADGRL3, ADGRL4, ADGRV1,
ADH1A, ADH5, ADHFE1, ADI1, ADIPOR1, ADIPOR2, ADISSP, ADK, ADM2, ADNP, ADNP2, ADO, ADORA1, ADORA2A, ADORA2B, ADPGK, ADPRH, ADPRM, ADPRS, ADRA1A, ADRA1B, ADRA1D, ADRA2A, ADRA2B, ADRA2C,
ADRB1, ADRB2, ADRB3, ADRM1, ADSL, ADSS1, ADSS2, ADTRP, AEBP1, AEBP2, AEN, AFAP1, AFAP1L1, AFAP1L2, AFF1, AFF2, AFF3, AFF4, AFG3L1P, AFG3L2, AFMID, AFTPH, AGA, AGAP1, AGAP2,
AGAP3, AGBL2, AGBL3, AGBL4, AGBL5, AGFG1, AGFG2, AGGF1, AGK, AGL, AGMAT, AGMO, AGO1, AGO2, AGO3, AGO4, AGPAT1, AGPAT2, AGPAT3, AGPAT4, AGPAT5, AGPS, AGR2, AGRN, AGTPBP1,
AGTR1, AGTRAP, AHCTF1, AHCY, AHCYL1, AHCYL2, AHDC1, AHI1, AHNAK, AHR, AHRR, AHSA1, AHSA2P, AIF1L, AIFM1, AIFM2, AIFM3, AIG1, AIMP1, AIMP2, AIP, AIRE, AIRIM, AIRN, AJM1,
AJUBA, AK2, AK3, AK4, AK8, AKAIN1, AKAP1, AKAP10, AKAP11, AKAP12, AKAP13, AKAP19, AKAP5, AKAP8, AKAP8L, AKAP9, AKIP1, AKIRIN1, AKIRIN2, AKNA, AKR1A1, AKR1B1, AKR1B10, AKR1E2, AKR7A2,
AKT1, AKT1S1, AKT2, AKTIP, ALAD, ALAS1, ALCAM, ALDH16A1, ALDH18A1, ALDH1A1, ALDH1A2, ALDH1A3, ALDH1B1, ALDH1L1, ALDH1L2, ALDH2, ALDH3A2, ALDH3B1, ALDH4A1, ALDH5A1, ALDH6A1, ALDH7A1, ALDH9A1, ALDOA, ALDOB,
ALDOC, ALG1, ALG10B, ALG11, ALG12, ALG13, ALG14, ALG2, ALG3, ALG5, ALG6, ALG8, ALG9, ALK, ALKBH1, ALKBH2, ALKBH3, ALKBH5, ALKBH6, ALKBH7, ALKBH8, ALMS1, ALOX12, ALOX12P2, ALOX15,
ALOX15B, ALOX5, ALOX5AP, ALOXE3, ALPI, ALPK1, ALPL, ALS2, ALS2CL, ALX1, ALX3, ALX4, ALYREF, AMACR, AMBRA1, AMD1, AMD1P2, AMDHD1, AMDHD2, AMER1, AMER2, AMFR, AMIGO1, AMIGO2, AMIGO3,
AMMECR1, AMMECR1L, AMN, AMN1, AMOTL1, AMOTL2, AMPD2, AMPD3, AMPH, AMZ2, ANAPC1, ANAPC10, ANAPC11, ANAPC13, ANAPC15, ANAPC16, ANAPC2, ANAPC4, ANAPC5, ANAPC7, ANG, ANGEL1, ANGPT1, ANGPT2, ANGPTL1,
ANGPTL2, ANGPTL4, ANGPTL6, ANGPTL8, ANK1, ANK2, ANK3, ANKEF1, ANKFY1, ANKH, ANKHD1, ANKIB1, ANKLE1, ANKLE2, ANKMY2, ANKRA2, ANKRD10, ANKRD11, ANKRD12, ANKRD13A, ANKRD13B, ANKRD13C, ANKRD13D, ANKRD16, ANKRD17,
ANKRD24, ANKRD26, ANKRD27, ANKRD28, ANKRD29, ANKRD33B, ANKRD34A, ANKRD34B, ANKRD35, ANKRD37, ANKRD39, ANKRD40, ANKRD42, ANKRD44, ANKRD46, ANKRD49, ANKRD50, ANKRD52, ANKRD53, ANKRD54, ANKRD55, ANKRD6, ANKRD60, ANKRD63, ANKRD9,
ANKS1A, ANKS1B, ANKS3, ANKS4B, ANKS6, ANKZF1, ANLN, ANO1, ANO10, ANO5, ANO6, ANO7, ANO8, ANO9, ANP32B, ANP32E, ANPEP, ANTXR1, ANTXR2, ANXA1, ANXA11, ANXA13, ANXA2, ANXA3, ANXA4,
ANXA5, ANXA6, ANXA7, AOC3, AOX1, AP1AR, AP1B1, AP1G1, AP1G2, AP1M1, AP1M2, AP1S1, AP1S2, AP1S3, AP2A1, AP2A2, AP2B1, AP2M1, AP2S1, AP3B1, AP3B2, AP3D1, AP3M1, AP3S1, AP3S2,
AP4B1, AP4E1, AP4M1, AP4S1, AP5B1, AP5M1, AP5S1, AP5Z1, APAF1, APBA1, APBA2, APBA3, APBB1, APBB1IP, APBB2, APBB3, APC, APCDD1, APEH, APEX1, APEX2, APH1A, APH1B, API5, APIP,
APLF, APLN, APLNR, APLP1, APLP2, APMAP, APOA1, APOA4, APOB, APOBEC1, APOBEC3B, APOBR, APOC2, APOC3, APOE, APOLD1, APOO, APOOL, APP, APPBP2, APPL1, APPL2, APRT, APTX, AQP1,
AQP11, AQP3, AQP4, AQP5, AQR, AR, ARAF, ARAP1, ARAP2, ARAP3, ARC, ARCN1, AREG, AREL1, ARF1, ARF3, ARF4, ARF5, ARF6, ARFGAP1, ARFGAP2, ARFGAP3, ARFGEF1, ARFGEF2, ARFGEF3,
ARFIP1, ARFIP2, ARFRP1, ARG1, ARG2, ARGLU1, ARHGAP1, ARHGAP10, ARHGAP11A, ARHGAP12, ARHGAP17, ARHGAP18, ARHGAP19, ARHGAP20, ARHGAP21, ARHGAP23, ARHGAP24, ARHGAP25, ARHGAP26, ARHGAP28, ARHGAP29, ARHGAP30, ARHGAP31, ARHGAP33, ARHGAP35,
ARHGAP39, ARHGAP4, ARHGAP42, ARHGAP44, ARHGAP6, ARHGAP8, ARHGAP9, ARHGDIA, ARHGDIB, ARHGDIG, ARHGEF1, ARHGEF10, ARHGEF11, ARHGEF12, ARHGEF15, ARHGEF16, ARHGEF17, ARHGEF18, ARHGEF19, ARHGEF2, ARHGEF25, ARHGEF26, ARHGEF28, ARHGEF3, ARHGEF37,
ARHGEF38, ARHGEF39, ARHGEF4, ARHGEF40, ARHGEF5, ARHGEF6, ARHGEF7, ARHGEF9, ARID1A, ARID1B, ARID3A, ARID3C, ARID4A, ARID4B, ARID5A, ARID5B, ARIH1, ARIH2, ARK2N, ARL1, ARL10, ARL11, ARL13B, ARL14, ARL14EP,
ARL15, ARL16, ARL2, ARL2BP, ARL3, ARL4A, ARL4C, ARL4D, ARL5A, ARL5B, ARL5C, ARL6, ARL6IP1, ARL6IP4, ARL6IP5, ARL6IP6, ARL8A, ARL8B, ARMC1, ARMC10, ARMC2, ARMC3, ARMC5, ARMC6, ARMC7,
ARMC8, ARMC9, ARMCX1, ARMCX2, ARMCX3, ARMCX4, ARMCX5, ARMCX6, ARMH1, ARMH3, ARMH4, ARNT, ARNT2, ARPC1A, ARPC1B, ARPC2, ARPC3, ARPC4, ARPC5, ARPC5L, ARPP19, ARRB1, ARRB2, ARRDC1, ARRDC2,
ARRDC4, ARSA, ARSB, ARSG, ARSI, ARSJ, ARSK, ART1, ART4, ART5, ARTN, ARV1, ARVCF, AS3MT, ASAH1, ASAP1, ASAP2, ASAP3, ASB1, ASB10, ASB13, ASB15, ASB2, ASB3, ASB6,
ASB7, ASCC1, ASCC2, ASCC3, ASCL1, ASCL2, ASCL4, ASCL5, ASF1A, ASF1B, ASIC1, ASL, ASNS, ASNSD1, ASPA, ASPG, ASPH, ASPHD1, ASPM, ASPSCR1, ASRGL1, ASS1, ASTE1, ASTN2, ASXL1,
ASXL2, ASXL3, ATAD1, ATAD2, ATAD2B, ATAD3A, ATAD5, ATAT1, ATCAY, ATE1, ATF1, ATF2, ATF3, ATF4, ATF5, ATF6, ATF6B, ATF7, ATF7IP, ATF7IP2, ATG10, ATG101, ATG12, ATG13, ATG14,
ATG16L1, ATG16L2, ATG2A, ATG2B, ATG3, ATG4A, ATG4B, ATG4C, ATG4D, ATG5, ATG7, ATG9A, ATIC, ATL1, ATL2, ATL3, ATM, ATMIN, ATN1, ATOH1, ATOH7, ATOH8, ATOX1, ATP10A, ATP10D,
ATP11A, ATP11B, ATP11C, ATP12A, ATP13A1, ATP13A2, ATP13A3, ATP1A1, ATP1A2, ATP1A3, ATP1B1, ATP1B2, ATP1B3, ATP2A2, ATP2A3, ATP2B1, ATP2B2, ATP2B3, ATP2C1, ATP2C2, ATP5F1A, ATP5F1B, ATP5F1C, ATP5F1D, ATP5F1E,
ATP5IF1, ATP5MC1, ATP5MC2, ATP5MC3, ATP5ME, ATP5MF, ATP5MG, ATP5MJ, ATP5PB, ATP5PD, ATP5PF, ATP5PO, ATP6AP1, ATP6AP2, ATP6V0A1, ATP6V0A2, ATP6V0B, ATP6V0C, ATP6V0D1, ATP6V0E1, ATP6V0E2, ATP6V1A, ATP6V1B2, ATP6V1C1, ATP6V1C2,
ATP6V1D, ATP6V1E1, ATP6V1F, ATP6V1G1, ATP6V1G2, ATP6V1H, ATP7A, ATP7B, ATP8A1, ATP8A2, ATP8B1, ATP8B2, ATP9A, ATP9B, ATPAF1, ATPAF2, ATR, ATRAID, ATRIP, ATRN, ATRNL1, ATRX, ATXN1, ATXN10, ATXN1L,
ATXN2, ATXN2L, ATXN3, ATXN7, ATXN7L1, ATXN7L2, ATXN7L3, ATXN7L3B, AUH, AUP1, AURKA, AURKAIP1, AURKB, AUTS2, AVEN, AVL9, AVP, AVPI1, AVPR1A, AXIN1, AXIN2, AXL, AZI2, AZIN1, AZIN2,
B2M, B3GALNT1, B3GALNT2, B3GALT4, B3GALT6, B3GAT2, B3GAT3, B3GLCT, B3GNT1, B3GNT2, B3GNT3, B3GNT4, B3GNT5, B3GNT7, B3GNT8, B3GNT9, B4GALNT1, B4GALNT2, B4GALNT3, B4GALNT4, B4GALT1, B4GALT2, B4GALT3, B4GALT4, B4GALT5,
B4GALT6, B4GALT7, B9D1, B9D2, BABAM1, BABAM2, BACC1, BACE1, BACE2, BACH1, BAD, BAG1, BAG2, BAG3, BAG4, BAG5, BAG6, BAHCC1, BAHD1, BAIAP2, BAIAP2L1, BAIAP2L2, BAIAP3, BAK1, BAMBI,
BANF1, BANK1, BANP, BAP1, BARD1, BARHL2, BARX2, BASP1, BATF, BATF2, BATF3, BAX, BAZ1A, BAZ1B, BAZ2A, BAZ2B, BBIP1, BBLN, BBOF1, BBOX1, BBS1, BBS10, BBS12, BBS2, BBS4,
BBS5, BBS7, BBS9, BBX, BCAM, BCAN, BCAP29, BCAP31, BCAR1, BCAR3, BCAS1, BCAS2, BCAS3, BCAT1, BCAT2, BCCIP, BCDIN3D, BCHE, BCKDHA, BCKDK, BCL10, BCL11B, BCL2, BCL2L1, BCL2L11,
BCL2L12, BCL2L13, BCL2L15, BCL2L2, BCL3, BCL6, BCL6B, BCL7A, BCL7B, BCL7C, BCL9, BCL9L, BCLAF1, BCO1, BCO2, BCOR, BCR, BCS1L, BDKRB2, BDP1, BEAN1, BECN1, BEGAIN, BEND3, BEND4,
BEND5, BEND6, BEND7, BEST2, BET1, BET1L, BFAR, BFSP1, BGN, BHLHA15, BHLHA9, BHLHE22, BHLHE40, BHLHE41, BICC1, BICD1, BICD2, BICDL1, BICDL2, BID, BIK, BIN1, BIN2, BIN3, BIRC3,
BIRC5, BIRC6, BIVM, BKGD, BLCAP, BLK, BLM, BLMH, BLNK, BLOC1S1, BLOC1S2, BLOC1S3, BLOC1S4, BLOC1S5, BLOC1S6, BLVRA, BLVRB, BLZF1, BMAL1, BMERB1, BMF, BMI1, BMP1, BMP2, BMP2K,
BMP3, BMP5, BMP6, BMP7, BMP8A, BMP8B, BMPER, BMPR1A, BMPR2, BMS1, BNC1, BNC2, BNIP1, BNIP2, BNIP3, BNIP3L, BNIP5, BOC, BOD1, BOD1L1, BOK, BOLA1, BOLA2, BOLA3, BOLL,
BOP1, BORA, BORCS6, BORCS7, BPGM, BPHL, BPNT1, BPTF, BRAF, BRAP, BRAT1, BRCA1, BRCA2, BRCC3, BRD1, BRD3, BRD4, BRD7, BRD8, BRD9, BRF1, BRF2, BRI3BP, BRINP2, BRIP1,
BRIX1, BRK1, BRME1, BRMS1L, BRPF1, BRPF3, BRSK1, BRSK2, BRWD1, BRWD3, BSCL2, BSDC1, BSG, BSN, BSPRY, BST1, BST2, BTAF1, BTBD1, BTBD10, BTBD17, BTBD2, BTBD3, BTBD6, BTBD7,
BTBD8, BTBD9, BTC, BTD, BTF3, BTF3L4, BTG1, BTG2, BTG3, BTK, BTN1A1, BTNL2, BTRC, BUB1, BUB1B, BUB3, BUD13, BUD31, BYSL, BZW1, BZW2, C10orf88, C11orf24, C11orf52, C11orf58,
C11orf65, C11orf68, C11orf71, C11orf86, C11orf87, C11orf91, C11orf96, C12orf43, C12orf56, C12orf57, C12orf60, C14orf119, C14orf93, C15orf40, C15orf61, C16orf46, C16orf54, C16orf86, C16orf89, C16orf90, C17orf100, C17orf107, C17orf58, C17orf75, C18ORF21,
C18orf32, C18orf54, C19orf12, C19orf25, C19orf38, C19orf44, C19orf47, C19orf53, C19orf81, C1D, C1GALT1, C1GALT1C1, C1orf115, C1orf116, C1orf146, C1orf159, C1orf174, C1orf198, C1orf21, C1orf210, C1orf216, C1orf35, C1orf50, C1orf52, C1orf53,
C1orf54, C1orf74, C1QA, C1QB, C1QBP, C1QC, C1QL1, C1QL3, C1QL4, C1QTNF1, C1QTNF2, C1QTNF4, C1QTNF6, C1QTNF7, C2, C20orf173, C20orf96, C21orf91, C22orf23, C2CD2, C2CD2L, C2CD3, C2CD4A, C2CD4B, C2CD4C,
C2CD4D, C2CD5, C2orf42, C2orf68, C2orf69, C2orf72, C2orf76, C2orf81, C3orf18, C3orf38, C3orf52, C3orf70, C3orf80, C4orf33, C4orf36, C4orf46, C5AR1, C5orf15, C5orf22, C5orf24, C5orf34, C5orf52, C5orf63, C6orf118, C6orf120,
C6orf136, C6orf141, C6orf47, C6orf62, C6orf89, C7orf25, C7orf57, C8G, C8orf33, C8orf48, C8orf58, C8orf76, C8orf82, C8orf88, C9orf152, C9orf40, C9orf43, C9orf50, C9orf72, C9orf78, C9orf85, CA11, CA12, CA13, CA14,
CA2, CA4, CA5B, CA7, CA8, CA9, CAAP1, CAB39, CAB39L, CABCOCO1, CABIN1, CABLES1, CABLES2, CABP7, CABYR, CACFD1, CACHD1, CACNA1A, CACNA1B, CACNA1F, CACNA1G, CACNA1H, CACNA1S, CACNA2D1, CACNA2D2,
CACNA2D3, CACNB1, CACNB2, CACNB4, CACNG4, CACTIN, CACUL1, CACYBP, CAD, CADM1, CADM2, CADM3, CADM4, CADPS, CADPS2, CAGE1, CALCA, CALCOCO1, CALCRL, CALD1, CALHM2, CALM1, CALM2, CALM3, CALML4,
CALR, CALR3, CALU, CAMK1, CAMK1D, CAMK2B, CAMK2D, CAMK2G, CAMK2N1, CAMK2N2, CAMK4, CAMKK1, CAMKK2, CAMKMT, CAMKV, CAMLG, CAMSAP1, CAMSAP2, CAMSAP3, CAMTA1, CAMTA2, CAND1, CAND2, CANT1, CANX,
CAP1, CAP2, CAPG, CAPN1, CAPN10, CAPN13, CAPN2, CAPN5, CAPN7, CAPN8, CAPN9, CAPNS1, CAPRIN1, CAPRIN2, CAPZA1, CAPZA2, CAPZB, CARD10, CARD11, CARD14, CARD19, CARD6, CARD9, CARF, CARHSP1,
CARM1, CARNMT1, CARS1, CARS2, CASC3, CASD1, CASK, CASKIN1, CASKIN2, CASP1, CASP2, CASP3, CASP4, CASP6, CASP7, CASP8, CASP8AP2, CASP9, CASS4, CAST, CASZ1, CAT, CATSPER2, CATSPERD, CAV1,
CAV2, CBARP, CBFA2T2, CBFA2T3, CBFB, CBL, CBLB, CBLC, CBLL1, CBLN1, CBLN3, CBR1, CBR3, CBR4, CBS, CBX1, CBX2, CBX3, CBX4, CBX5, CBX6, CBX7, CBX8, CBY1, CC2D1A,
CC2D1B, CC2D2A, CCAR1, CCAR2, CCBE1, CCDC102A, CCDC106, CCDC107, CCDC110, CCDC112, CCDC117, CCDC12, CCDC120, CCDC122, CCDC124, CCDC125, CCDC126, CCDC127, CCDC13, CCDC134, CCDC137, CCDC138, CCDC14, CCDC141, CCDC142,
CCDC146, CCDC148, CCDC149, CCDC15, CCDC150, CCDC157, CCDC158, CCDC159, CCDC160, CCDC166, CCDC167, CCDC17, CCDC171, CCDC174, CCDC18, CCDC181, CCDC184, CCDC22, CCDC24, CCDC25, CCDC28A, CCDC28B, CCDC3, CCDC30, CCDC32,
CCDC34, CCDC38, CCDC39, CCDC40, CCDC43, CCDC47, CCDC50, CCDC51, CCDC57, CCDC59, CCDC6, CCDC61, CCDC62, CCDC66, CCDC68, CCDC69, CCDC71, CCDC71L, CCDC74A, CCDC77, CCDC78, CCDC8, CCDC80, CCDC85A, CCDC85B,
CCDC85C, CCDC86, CCDC87, CCDC88A, CCDC88B, CCDC88C, CCDC89, CCDC9, CCDC90B, CCDC91, CCDC92, CCDC93, CCDC97, CCDC9B, CCHCR1, CCIN, CCL25, CCL5, CCM2, CCM2L, CCNA1, CCNA2, CCNB1, CCNB2, CCNC,
CCND1, CCND2, CCND3, CCNDBP1, CCNE1, CCNE2, CCNF, CCNG1, CCNG2, CCNH, CCNI, CCNJ, CCNJL, CCNK, CCNL1, CCNL2, CCNO, CCNT1, CCNT2, CCNY, CCNYL1, CCP110, CCPG1, CCR10, CCR9,
CCRL2, CCS, CCSAP, CCSER1, CCSER2, CCT2, CCT3, CCT4, CCT5, CCT6A, CCT6B, CCT7, CCT8, CCZ1, CD109, CD14, CD151, CD160, CD164, CD164L2, CD180, CD19, CD1D, CD2, CD200,
CD200R1, CD22, CD24, CD244, CD247, CD248, CD27, CD274, CD2AP, CD2BP2, CD300A, CD300C, CD300LF, CD300LG, CD302, CD320, CD33, CD34, CD37, CD38, CD3D, CD3E, CD3G, CD4, CD40,
CD44, CD46, CD47, CD48, CD5, CD52, CD53, CD55, CD59, CD6, CD63, CD68, CD7, CD72, CD74, CD79A, CD79B, CD81, CD82, CD83, CD86, CD8A, CD9, CD93, CD99L2,
CDA, CDADC1, CDAN1, CDC123, CDC14A, CDC14B, CDC16, CDC20, CDC23, CDC25A, CDC25B, CDC25C, CDC26, CDC27, CDC34, CDC37, CDC37L1, CDC40, CDC42, CDC42BPA, CDC42BPB, CDC42BPG, CDC42EP1, CDC42EP2, CDC42EP3,
CDC42EP4, CDC42EP5, CDC42SE1, CDC42SE2, CDC45, CDC5L, CDC6, CDC7, CDC73, CDCA2, CDCA3, CDCA4, CDCA5, CDCA7, CDCA7L, CDCA8, CDCP1, CDH1, CDH11, CDH13, CDH17, CDH2, CDH20, CDH22, CDH24,
CDH3, CDH4, CDH5, CDH6, CDHR2, CDHR5, CDIN1, CDIP1, CDIPT, CDK1, CDK10, CDK11B, CDK12, CDK13, CDK14, CDK16, CDK17, CDK18, CDK19, CDK2, CDK20, CDK2AP1, CDK2AP2, CDK4, CDK5,
CDK5R1, CDK5R2, CDK5RAP1, CDK5RAP2, CDK5RAP3, CDK6, CDK7, CDK8, CDK9, CDKAL1, CDKL1, CDKL2, CDKL3, CDKL4, CDKL5, CDKN1B, CDKN1C, CDKN2A, CDKN2AIP, CDKN2B, CDKN2C, CDKN3, CDNF, CDO1, CDPF1,
CDR2, CDR2L, CDS1, CDS2, CDT1, CDV3, CDX1, CDX2, CDYL2, CEACAM1, CEACAM18, CEACAM20, CEBPA, CEBPB, CEBPD, CEBPE, CEBPG, CEBPZ, CECR2, CELF1, CELF5, CELF6, CELSR1, CELSR2, CELSR3,
CEMIP, CENATAC, CENPA, CENPB, CENPC, CENPE, CENPF, CENPH, CENPI, CENPK, CENPL, CENPM, CENPN, CENPO, CENPP, CENPQ, CENPS, CENPT, CENPU, CENPV, CENPW, CEP104, CEP112, CEP120, CEP126,
CEP128, CEP131, CEP15, CEP152, CEP162, CEP164, CEP170B, CEP19, CEP192, CEP250, CEP290, CEP295, CEP350, CEP41, CEP44, CEP55, CEP57, CEP57L1, CEP63, CEP68, CEP70, CEP72, CEP76, CEP78, CEP83,
CEP85, CEP85L, CEP89, CEP95, CEP97, CEPT1, CERCAM, CERK, CERKL, CERS1, CERS2, CERS4, CERS5, CERS6, CES2, CETN2, CETN3, CFAP100, CFAP119, CFAP184, CFAP20, CFAP206, CFAP20DC, CFAP210, CFAP263,
CFAP276, CFAP298, CFAP299, CFAP300, CFAP36, CFAP410, CFAP418, CFAP43, CFAP45, CFAP47, CFAP52, CFAP57, CFAP58, CFAP65, CFAP68, CFAP69, CFAP70, CFAP74, CFAP77, CFAP90, CFAP96, CFB, CFDP1, CFI, CFL1,
CFL2, CFLAR, CFTR, CGGBP1, CGN, CGNL1, CGREF1, CGRRF1, CH25H, CHAC1, CHAC2, CHAD, CHAF1A, CHAF1B, CHAMP1, CHCHD1, CHCHD10, CHCHD2, CHCHD3, CHCHD4, CHCHD5, CHCHD6, CHCHD7, CHCT1, CHD1,
CHD1L, CHD2, CHD3, CHD4, CHD5, CHD6, CHD7, CHD9, CHDH, CHEK1, CHEK2, CHERP, CHFR, CHGA, CHIC1, CHIC2, CHID1, CHKA, CHKB, CHLSN, CHM, CHMP1A, CIMIP5, CIMIP6, CIROZ,
CLBA1, CLMB, COA8, COQ8A, COQ8B, COXFA4L3, CPAP, CPLANE1, CRYBG1, CSTPP1, CYBC1, CYREN, CZIB, DCPH1, DEPP1, DGLUCY, DIPK2A, DMAC2, DMAC2L, DNAAF19, DNAAF9, DNAI7, DORIP1, DRC2, EMSY,
EPOP, ERG28, FAAP100, FAAP20, FAAP24, FAM174C, FAM241A, FAM241B, FERRY3, FIMP1, FIRRM, FMC1, FNDC10, FNDC11, FSAF1, FYB2, GET3, GOLM2, GON7, GPAT3, GPAT4, GPRASP3, GRK2, GRK3, HAPSTR1,
HDHD5, HDIP1, HIKESHI, HOATZ, HPF1, HROB, IFTAP, ILRUN, INAVA, INSYN1, INTS13, INTS15, JAML, KASH5, KICS2, KNL1, KYAT1, KYAT3, LIAT1, LMTK1, LRMDA, LTAP1, MAB21L4, MACIR, MAIP1,
MAPDA, MCUB, METTL26, MICOS13, MISO1, MIX23, MOSMO, MPIG6B, MRNIP, MTNAP1, MTRES1, MTRFR, MYG1, NAXD, NAXE, NCBP3, NDUFAF8, NKAPD1, NOCT, NOPCHAP1, ODAD3, ODR4, PALM2AKAP2, PAXX, PGCKA1,
PGGHG, PHAF1, PIERCE1, PIERCE2, POLR1G, POPDC1, PRMT2IP, PRXL2C, QNG1, QTGAL, RAB5IF, RBIS, REX1BD, RIMOC1, RIOX1, RLIG1, RMC1, RMP64, RTRAF, RUSF1, SAMTOR, SELENOH, SGF29, SHFL, SLF1,
SPACA9, SPINDOC, SPMIP4, SPOUT1, SPRING1, STUM, SVBP, TCIM, TEDC2, TEKTIP1, TEKTL1, TERB1, TIMM29, TLE5, TMEM121B, TMEM250, TMEM266, TMEM267, TMEM268, TMEM273, TOP6BL, TRAPPC14, TRIR, TRMO, TSLIG2,
TWNK, UQCC4, UQCC6, VMA22, VPS35L, VPS50, VSIR, WASHC3, WDCP, XTBD1, YJU2, YJU2B, ZFTA, ZNG1A, ZSWIM9

Set: H3K4me3_small intestine_mm9_1
